# PAX8 (paired box 8)

Organism: Homo sapiens
Source: ChIP-Atlas target genes
Method: ChIP-seq peaks within 1 kb of the transcription start site, averaged over public experiments; at most 1,000 genes are listed

Genes ranked by mean peak score (1000):
MTRNR2L8, MTRNR2L2, PNPLA8, PPP5D1P, CALM3, GET4, GBA1, DYNC2I2, LAGE3, FRMD5, CFAP276, TMEM248, ABLIM3, GRINA, SUPV3L1, GOLGA1, POLR1B, UBE3C, FAM117B, ENSA, SMIM30, RGPD2, RGPD1, PDAP1, BUD31,
TXNDC9, EIF5B, KLF13, FAM151B, ATAD2, INVS, ERP44, DHRS13, SOCS5, PAFAH1B2, TRAP1, SUPT7L, SLC4A1AP, DDX59, MYH7B, GSS, TMBIM4, POFUT4, NFKBIE, ZNF862, NUB1, STX6, SSH2, EFCAB5, SYVN1,
VKORC1, PRKAG2, GPX1, ACTR2, RNF19A, SF3B4, GAPVD1, KAT5, CNOT1, ATP2C1, CACTIN, RHOBTB1, MTRNR2L9, RPP14, HTD2, NDUFS7, CIRBP, NAA38, CYB5D1, YWHAZ, VDAC2, CES4A, PPP6R1, CDH16, TWF2,
SLC35E2A, CCDC91, FOXN2, DPAGT1, MRPS7, GGA3, FASTKD2, TMEM185B, EFTUD2, DNAAF19, SEPTIN2, HDLBP, BLCAP, ABCA3, SMG9, RABL2A, ULK4, RABL2B, EXOSC5, BCKDHA, CYB5A, DCLRE1C, ZFYVE19, DNAJC17, AP3B1,
KDM3A, SLC35E2B, SENP1, PFKM, CRYZL2P-SEC16B, TPST1, PAXBP1, C14orf93, COX7A2L, PDE6B, RAB5B, LAMTOR1, MOB1A, TGFBR1, KIFC1, ICE1, USP15, ADGRG1, NFKBID, PPP1R3C, WDR45B, NUP85, SURF6, HILPDA, TAF6L,
WDR89, PRSS2, ZNF316, TSNAX, AGO1, FLYWCH1, EIF4H, MARCHF5, CPEB3, PTTG1IP, SAP30, HPS3, NIPA1, ZNF696, SNU13, C19orf48P, ZNF335, SLC25A25, NAIF1, HEXA, GTF2IRD2B, REXO1, CCDC137, ZNF852, RALBP1,
RPL35A, DRC9, DGKH, PLD6, NUDCD2, HMMR, NOTCH2NLC, POLR3F, DZANK1, AP3M1, ADK, SIRT6, ANKRD24, PNO1, NARF, FUS, UBE2S, RAB3A, SH3BP4, POR, VARS1, NCOA5, GID8, DIDO1, ING1,
HDAC4, IPO13, PSMD1, NDRG1, CABIN1, ALKBH5, RFFL, RIOK2, DYNC1LI2, TMED1, GOLT1A, PDCD2, UBE2I, ALDOA, WFDC2, SRCAP, LOC730183, EEF1AKMT4-ECE2, EEF1AKMT4, ALG3, SLC5A3, MRPS6, ACY3, MRPL45, MBLAC1,
JUND, DDX46, PCIF1, PARP11, UPF3A, GMPPB, DISP1, IBA57, RBBP5, GTF3C3, UFM1, ZNF441, RCOR3, TRPM7, SEMA4A, PLCG1, PPP1R35, SCAF4, LOC100289561, CLN6, ZNF3, THAP7, HDHD5, PEDS1-UBE2V1, PEDS1,
BRD3OS, EIF4A3, DENND6A, RTEL1, DEGS1, ZNF286A, RNH1, FOXJ3, MYLK4, SIK3, UPF2, OSBPL2, GTF2IRD2, TTC39A, LAP3, KCNJ16, SEC61A1, NOTCH2NLA, HM13, CARD9, HMGCS1, ACOT9, SHANK2, CDC73, PES1,
CYBA, KLF10, NHERF2, S100A13, STAM2, MRPS28, CARM1, PPP3CB, FBXO38, PRELID2, ALDH3A2, SNRPA, ACTMAP, G3BP2, HPCAL1, PPP2R3B, MIER2, PDIK1L, PPP2R1A, BTF3, CAMSAP2, TSEN34, DLGAP4, DNAJB12, SELENOF,
HS2ST1, RABGEF1, RBBP8NL, SMURF2, TRMT61B, NPHP3, ZNF200, ARSD, DDX39B, ZSWIM1, AP5Z1, ANAPC7, ZNF136, PTPN12, FAM168B, DARS1, HSPA9, ATXN7L2, TUBD1, RPS6KB1, SERBP1, HEXD, SLC22A4, SLC25A23, PAFAH2,
GOSR2, SRSF6, DDX31, MMP24OS, MMP24-AS1-EDEM2, XYLB, GSDMD, RNF103, HSCB, CHEK2, ZNF584, ZNF79, USP32, PIGU, BOLA2, MIER1, UTP18, MBTD1, CCNT2, MKS1, RALGDS, PRMT2IP, EOLA1, DEPDC5, DIAPH1,
HEXIM2, CEBPG, TMEM237, CAP1, TRIB1, MRPS23, SSNA1, HLA-DMB, ANAPC2, GABPB2, SP1, SERP1, EIF2A, TRIM28, TOLLIP, LRCH3, FLOT1, DCTN1, DSN1, TFDP1, ARHGAP28, UBE2Q1, RPL27, BOLA2-SMG1P6, SMARCD2,
ZNF425, ZNF398, IVD, POLE3, GCLM, C9orf43, ASMTL, ARRDC4, MBOAT7, RUNDC1, PTGES3L-AARSD1, PTGES3L, RABL6, B4GALT3, PTGER4, SPNS1, RPL22L1, MXD1, EIF2AK3, COMMD1, CCT4, U2SURP, SCAND1, COXFA4, ERICH1,
P4HB, MYADM, ACOT7, POM121, POLR2J3, PI4KB, SSBP1, NVL, ZNF572, TSN, MAF1, MRPL38, SMARCB1, SEC61B, ALG2, IQCH, AAGAB, GRHL1, SNX17, FOXP4, EIF2B4, LPCAT3, ASPSCR1, TAOK1, OTUD7B,
GTPBP8, PPP1CA, CCDC170, ARFGEF2, WDHD1, SOCS4, SIRT4, FASN, CHMP4B, UQCRC2, TPR, ODR4, KIF27, SPHK2, RPL18, ATG16L1, RAB5IF, HUS1, KMT2C, UBB, PTPN1, NELFB, LSM14B, ETV6, RAD9A,
TMEM181, CEP350, ALDH2, MLLT10, YWHAE, SECISBP2, TRNAU1AP, KANSL3, RPL21, SET, MAPRE1, PHRF1, RABEPK, HGD, ASB6, LYPLAL1, TM2D3, RNF139, BTRC, STRAP, CLK2, AGPS, AKT2, LUC7L2, JUN,
ZNF76, TRMO, MATCAP2, EMP1, CBLL1, TMEM201, SBNO1, HSPB1, FMC1-LUC7L2, FMC1, SETD9, EIF1, SLX1B, SLX1A, GPRC5C, BOLA2B, CYBC1, ZNF181, TBC1D17, AKT1S1, RTL10, GNB1L, ZNF23, FASTKD4, NOTCH2NLB,
GTF3C4, ETFBKMT, TOR3A, CCDC134, IDI1, BCAS3, MBD3, STAM, CHTOP, RABIF, PUS7, LRRC61, NAMPT, ZBTB4, TRUB2, RNF38, POLR2A, COQ4, MSL2, RSAD1, COG2, SLC35F5, TSLIG1, RBBP4, NOTCH2,
MFF, HIP1, FBXO5, ZNF576, PCBP1, IRGQ, PPP4R3B, SFT2D3, WDR74, TBC1D14, PSEN2, DGAT1, ACVR1, RCBTB2, BTN3A2, UBE2F, ILF2, IFT74, PEX11B, MED11, SKP1, APRT, TMEM53, NME1-NME2, NME1,
ARMH1, AAR2, TFEB, SUDS3, BAIAP2, SLC6A6, SLC6A12, CALM2, LAMP1, CSNK1D, MANBAL, SPEN, NDUFA5, KLHL14, P4HA1, GNB2, HDGFL2, PNKD, PCYT2, CYREN, AAMP, TCF3, CES2, TEAD4, KAT7,
SYTL2, VAPB, VAMP1, CASC3, STX7, SGF29, RIC8B, UCKL1, AGRN, VMP1, PTRH2, EFNA1, WTAP, SOD2, RELL2, HDAC3, C2orf42, MUC1, LRCH4, FBXO24, MCCC1, FBXO17, SAMD4B, SLC35A4, MTHFR,
FEM1C, CLCN6, APBB3, ADCK5, UBALD2, AK2, TPRN, TAB1, RFC2, MOB3A, IZUMO4, UBALD1, TATDN1, S100A2, NDUFB9, SNAP47, RAB11FIP5, UGDH, EGLN2, RHEB, MAP2K7, ZNF740, PWP1, CSAD, FAM174C,
ATXN7, SLC33A1, GOLGA5, RPL24, KLF4, ZC3HAV1L, PLK3, TBCD, BHLHE40, TFPT, PRPF31, ABHD17A, SRRT, AURKAIP1, ANLN, WDR47, ITFG2, CYFIP2, IDH3A, H3-3A, UBAP2L, TXNL4A, PDIA4, LTAP1, SPG21,
HNRNPR, CBFA2T2, ZMIZ2, TANK, MAPK1IP1L, MAN2C1, C1QTNF6, TXNIP, WDR11, MLX, KNTC1, ZBTB20, TTC23L, RER1, MORN1, MST1L, SNX16, PROSER1, NHLRC3, BAZ1B, GAA, RABGGTB, PCBD2, JOSD2, ODF2L,
ZC3H6, SELENOW, PUS1, PPM1D, AMZ2, AHCYL1, RAB40B, GIPC1, DMTF1, TREML1, CLPTM1, CDK4, SRSF3, CLCC1, SLC51B, NGLY1, HMGB1, BNIP2, SLC2A11, GNA13, PGAM5, OGDH, NSMCE1, RBM23, MAPKAPK5,
BCL7B, ATF3, SLC35B1, RPL11, TSC2, NTHL1, HSF1, COPZ1, BOP1, SUMO2, ZNF84, SGK2, POLDIP3, NRSN2, C11orf65, CFAP410, CCDC97, YPEL1, NIFK, ZNF384, CDK12, SLC25A36, ZFAND2A, SENP8, MYO9A,
CUL3, ATRN, XRCC2, SZRD1, INPP5B, SMG5, RTF2, PGAM1, PDHX, FPGS, FGGY, APIP, FAM76A, FZD5, TMEM205, SRSF7, NAB2, CCDC159, BICD2, BAG6, PYCR3, NCOA3, TOP3A, SMCR8, ELF3,
CGREF1, UIMC1, RAB11A, ZBTB37, S100A1, NIPSNAP3A, TAF11, FAM220A, ANKS1A, STK4, PANK3, CCNG2, PTCD1, KAT6B, CPSF4, SRI, YWHAG, ERO1B, STN1, QSOX2, NT5C3A, KDM7A, TRPC4AP, TRA2A, SLC25A10,
CNNM4, CIAO2B, SAR1A, RPS26, ZFYVE28, GUCY1B1, CFAP99, ARID4A, ZCWPW1, MEPCE, HAPSTR1, TRMT2A, RIPK4, RANBP1, NUDT15, MTCH2, SIKE1, RHBDD2, MCM7, AP4M1, RBM8A, ACTR5, NBN, POLG, STAT2,
ZNHIT1, SLTM, PLOD3, PAAF1, KCTD7, DHDDS, COA4, H2AZ2, ZGPAT, TUBA8, OARD1, NFYA, ARFRP1, SEC61A2, METRNL, TRAPPC3, MEMO1, RAVER1, SLBP, PSPH, CCT6A, AQP3, GLG1, SLC25A6, MAN1A2,
CTDSPL2, TUBG1, RETREG3, PTP4A2, XPNPEP3, STAT3, ST13, ARFGAP3, SEMA4B, KIF12, ERLIN1, ZNF251, SLC25A28, PIKFYVE, MLF2, GFUS, SRRM2, COPS4, WIPF1, HDGF, SRD5A1, WASHC2A, POMZP3, NACA, MAB21L3,
UTP11, PSMC4, KDM3B, KCTD18, FAF2, USPL1, LIMS1, COX5A, TMEM250, BRPF1, STARD9, SLX4IP, CISD3, TBL2, SRSF1, DNPEP, YJU2B, ZNF653, NDUFS5, HADHB, HADHA, PIP4K2B, ATXN7L3, DDX42, CCDC47,
ZNF511, USP54, TUBGCP2, OVCA2, ATP2B1, SPCS1, SLC39A13, GLT8D1, DCXR, CCDC9, C1orf159, TRAM2, TMEM39B, ACTA2, SESN1, CREM, TSC1, GFI1B, VKORC1L1, RNF187, LINS1, ASB7, SH2D5, NABP1, PARS2,
CUEDC1, OSCAR, NDUFA3, DNAJC30, BUD23, ZSCAN5A, SYS1, IFT88, FBXL13, ARMC10, THNSL1, MED16, CAMTA1, SRRM1, CLK3, PMF1-BGLAP, PMF1, CRNKL1, CFAP61, OPA3, KCNS3, CCDC24, H3-3B, AHCY, PPP1R12C,
ESYT2, DDX17, RIPK1, MGAT1, KLF11, RAB19, CIC, ZRANB2, UBE2B, RPS27A, RBM6, DNM2, CLHC1, CDKL3, MRPL40, HIRA, EIF4G3, CEP57L1, B3GALNT2, AHCYL2, NUF2, SUN2, GMEB2, ECE1, MTF2,
ING5, FAM228B, CTBP1, NSRP1, ZNF277, NANS, DOCK4, CLIP2, PRPSAP1, AEN, RRP1, MX1, CTCF, NOP16, MACROH2A1, HIGD2A, COPS7A, PPIP5K1, MIB2, ITGB3BP, EFCAB7, H2AX, ELOVL1, SNX12, MIF,
CRTC2, HNRNPF, PSMD8, FHIP1B, INO80, SMTNL2, PGLS, CYLD, ZYX, ZNF26, ATP6V1C1, RAD52, TNFAIP1, RAN, NFX1, MRPL53, IFT20, DENR, UBE2M, SF3B6, SETDB2, PPP1R16A, ING3, CAB39L, BIRC6,
ASXL2, ZFP1, NIPSNAP2, RABGAP1L, FBH1, ANKRD16, SF3B3, PABPC4, COG4, TENT4A, DNAJC11, XKR9, TMEM222, RBX1, LACTB2, ARIH1, STX5, CHD1, UTP15, PEX10, NMNAT1, LZIC, LY6G5C, ANKRA2, DCP1B
